dehydroascorbic acid transmembrane transporter activity
Gallus gallus, Gene Ontology annotations

Enables the transfer of dehydroascorbate, 5-(1,2-dihydroxyethyl)furan-2,3,4(5H)-trione, from one side of a membrane to the other.

Identifier: GO:0033300
Synonyms: dehydroascorbate transporter activity
Parent terms: is a vitamin transmembrane transporter activity
Aspect: molecular function
Evidence codes: IEA electronic annotation; ISS sequence or structural similarity

Genes annotated directly (1):
- SLC2A2 (solute carrier family 2 member 2): enables, IEA; ISS

Genes annotated directly: enables, IEA (4):
A0A8V0ZCX9, SLC23A1, SLC2A14, SLC2A8
